Organism: Mus musculus
Source: Mouse Genome Informatics, Mammalian Phenotype annotations of single-gene genotypes

Genes whose perturbation gives this phenotype (4):
- Slc24a5 (solute carrier family 24, member 5): Slc24a5<tm1Lex>/Slc24a5<tm1Lex> PMID:18424845
- Lyst (lysosomal trafficking regulator): Lyst<bg-slt>/Lyst<bg-slt> PMID:13943454
- Hps1 (HPS1, biogenesis of lysosomal organelles complex 3 subunit 1): Hps1<ep>/Hps1<ep> PMID:102659
- Gpr143 (G protein-coupled receptor 143): Gpr143<tm1Inc>/Y PMID:11092754

Phenotype: abnormal ciliary body pigmentation
anomalous coloring of the thickened portion of the vascular tunic, which lies between the choroid and the iris
Identifier: MP:0005101
Parent terms: is a abnormal eye pigmentation; is a abnormal ciliary body morphology
